Relations of Homo sapiens EEF2 in MSigDB transcription factor motif sets, through Pathway Commons

EEF2 has its expression controlled by ATF1; ATF2; ATF3; CREB1; HLF; JUN; MAFG; NFE2L1; NFIL3; SREBF1; YY1.